GO term: nerve growth factor receptor activity
Species: Gallus gallus
Database: Gene Ontology annotations
Description: Combining with nerve growth factor (NGF), to prevent apoptosis in neurons and promote nerve growth, or to initiate a change in cell activity.
Identifier: GO:0010465
Synonyms: beta-nerve growth factor receptor activity; NGF receptor activity
Parent terms: is a neurotrophin receptor activity
Aspect: molecular function
Evidence codes: IEA electronic annotation; ISS sequence or structural similarity

Genes annotated directly (1):
- NTRK1 (neurotrophic receptor tyrosine kinase 1): enables, IEA; ISS
